PCDHB12
Homo sapiens, Harmonizome dataset Pathway Commons Protein-Protein Interactions

protocadherin beta 12. This gene is a member of the protocadherin beta gene cluster, one of three related gene clusters tandemly linked on chromosome five. The gene clusters demonstrate an unusual genomic organization similar to that of B-cell and T-cell receptor gene clusters. The beta cluster contains 16 genes and 3 pseudogenes, each encoding 6 extracellular cadherin domains and a cytoplasmic tail that deviates from others in the cadherin superfamily. The extracellular domains interact in a homophilic manner to specify differential cell-cell connections. Unlike the alpha and gamma clusters, the transcripts from these genes are made up of only one large exon, not sharing common 3' exons as expected. These neural cadherin-like cell adhesion proteins are integral plasma membrane proteins. Their specific functions are unknown but they most likely play a critical role in the establishment and function of specific cell-cell neural connections. [provided by RefSeq, Jul 2008] (NCBI Entrez Gene Database, 56124)

Link: http://www.ncbi.nlm.nih.gov/gene/56124
Set type: interacting protein
Association: protein-protein associations from low-throughput or high-throughput protein-protein interaction data
Measurement: association by data aggregation

Genes (13):
FER CTNND2 EGFR CSNK2A1 CSNK2A2 CTNND1 ERBB4 CSNK2B FYN SRC PTPN1 ERBB3 ERBB2
